Organism: Schizosaccharomyces pombe
Source: Gene Ontology annotations
Aspect: biological process
Evidence codes: IMP mutant phenotype

Genes annotated directly (5):
- mmi1 (YTH family RNA-binding protein Mmi1): involved in, IMP PMID:31269446
- erh1 (protein erh1): involved in, IMP PMID:26942678
- epe1 (Jmjc domain-containing protein Epe1): involved in, IMP PMID:22144463
- swd22 (Set1C-histone-H3K4 methyltransferase complex subunit Swd2): involved in, IMP PMID:31269446
- ssu72 (RNA polymerase II CTD phosphatase Ssu72): involved in, IMP PMID:31269446

GO term: regulation of siRNA-independent facultative heterochromatin formation
Any process that modulates the frequency, rate or extent of siRNA-independent facultative heterochromatin assembly.
Identifier: GO:1902801
Synonyms: regulation of heterochromatin island assembly; regulation of heterochromatin island formation; regulation of siRNA-independent facultative heterochromatin assembly
Parent terms: is a regulation of heterochromatin formation
Regulates: regulates siRNA-independent facultative heterochromatin formation
